# Gemcitabine Action Pathway

Organism: Rattus norvegicus
Source: SMPDB, Enrichment Map gene sets
Note: members projected from human orthologs

Genes (11):
- Cmpk1 (cytidine/uridine monophosphate kinase 1)
- Ctps1 (CTP synthase 1)
- Dck (deoxycytidine kinase)
- Dctd (dCMP deaminase)
- Nme1 (NME/NM23 nucleoside diphosphate kinase 1)
- Rrm2 (ribonucleotide reductase regulatory subunit M2)
- Rrm2b (ribonucleotide reductase regulatory TP53 inducible subunit M2B)
- Slc28a1 (solute carrier family 28 member 1)
- Slc28a3 (solute carrier family 28 member 3)
- Slc29a1 (solute carrier family 29 member 1)
- Tyms (thymidylate synthetase)

Identifier: SMP0000446
